GO term: neutral, basic amino acid:sodium:chloride symporter activity
Species: Rattus norvegicus
Database: Gene Ontology annotations
Description: Enables the transfer of a solute or solutes from one side of a membrane to the other according to the reaction: neutral/basic amino acid(out) + Na+(out) + Cl-(out) = neutral/basic amino acid(in) + Na+(in) + Cl-(in).
Identifier: GO:0015374
Parent terms: is a amino acid:sodium symporter activity
Aspect: molecular function
Evidence codes: ISO sequence orthology

Genes annotated directly (1):
- Slc6a14 (solute carrier family 6 member 14): enables, ISO
